CCDC71L (Homo sapiens): relations recorded in curated interaction databases

CCDC71L interacts with ADNP (BioGRID) [PMID 24981860]; CBX1 (IntAct/BioGRID) [PMID 26496610, 27705803]; CBX3 (IntAct/BioGRID) [PMID 24981860, 27705803, 33961781, 34079125]; CBX5 (IntAct/BioGRID) [PMID 27705803]; CCDC71 (BioGRID) [PMID 34780483]; CENPA (BioGRID) [PMID 34079125]; CHAMP1 (BioGRID) [PMID 24981860]; CHCHD2 (BioGRID) [PMID 33961781]; H2AB2 (BioGRID) [PMID 33961781]; H2AB3 (BioGRID) [PMID 33961781]; H2BC10 (IntAct/BioGRID) [PMID 25281560, 34079125]; H2BC4 (IntAct/BioGRID) [PMID 25281560, 34079125]; H2BC6 (IntAct/BioGRID) [PMID 25281560, 34079125]; H2BC7 (IntAct/BioGRID) [PMID 25281560, 34079125]; H2BC8 (IntAct/BioGRID) [PMID 25281560, 34079125]; H3-3A (BioGRID) [PMID 36089195]; H3-3B (BioGRID) [PMID 36089195]; H3C1 (BioGRID) [PMID 36089195]; H3C10 (BioGRID) [PMID 36089195]; H3C11 (BioGRID) [PMID 36089195]; H3C12 (BioGRID) [PMID 36089195]; H3C2 (BioGRID) [PMID 36089195]; H3C3 (BioGRID) [PMID 36089195]; H3C4 (BioGRID) [PMID 36089195]; H3C6 (BioGRID) [PMID 36089195].
CCDC71L interacts with H3C7 (BioGRID) [PMID 36089195]; H3C8 (BioGRID) [PMID 36089195]; LRIF1 (BioGRID) [PMID 24981860]; NEUROG3 (IntAct/BioGRID) [PMID 28514442, 33961781]; NHLH2 (BioGRID) [PMID 33961781]; POGZ (BioGRID) [PMID 24981860]; RPS19BP1 (BioGRID) [PMID 24981860]; TNFSF12 (BioGRID) [PMID 33961781]; TOP3B (BioGRID) [PMID 35748872]; ZNF330 (BioGRID) [PMID 34079125].